Relations of Homo sapiens WWOX in curated interaction databases, through Pathway Commons

WWOX interacts with A2ML1 (BioGRID) [PMID 24550385]; AASDHPPT (BioGRID) [PMID 30619736]; ABCE1 (BioGRID) [PMID 30619736]; ABHD11 (IntAct/BioGRID) [PMID 32296183]; ABI2 (IntAct/BioGRID) [PMID 32296183]; ACADSB (BioGRID) [PMID 30619736]; ACAT2 (IntAct/BioGRID) [PMID 32296183]; ACBD5 (BioGRID) [PMID 34079125]; ACIN1 (BioGRID) [PMID 24550385]; ACLY (BioGRID) [PMID 24550385]; ACP1 (BioGRID) [PMID 30619736]; ACSL1 (BioGRID) [PMID 30619736]; ACSL3 (BioGRID) [PMID 30619736]; ACTMAP (IntAct/BioGRID) [PMID 32296183]; ACY1 (IntAct/BioGRID) [PMID 32296183]; ADRA2C (IntAct/BioGRID) [PMID 32296183]; AFG3L2 (BioGRID) [PMID 30619736]; AGK (BioGRID) [PMID 30619736]; AGPS (BioGRID) [PMID 34079125]; AHSA1 (BioGRID) [PMID 30619736]; AIFM1 (BioGRID) [PMID 30619736]; ALDH18A1 (BioGRID) [PMID 30619736]; ALDH1B1 (BioGRID) [PMID 30619736]; ALDH3A1 (BioGRID) [PMID 24550385]; ALDH3A2 (BioGRID) [PMID 30619736].
WWOX interacts with ALDH7A1 (BioGRID) [PMID 30619736]; AMOT (BioGRID) [PMID 24550385, 30619736]; AMOTL1 (BioGRID) [PMID 24550385]; ANAPC10 (HPRD) [PMID 16055720]; ANAPC11 (IntAct/BioGRID) [PMID 32296183]; ANKRD6 (IntAct) [PMID 25678599]; ANXA1 (BioGRID) [PMID 24550385]; ANXA11 (IntAct/BioGRID) [PMID 32296183]; ANXA2 (BioGRID) [PMID 24550385]; APBB1 (HPRD) [PMID 16055720]; APBB2 (BioGRID) [PMID 17567906]; ARF1 (BioGRID) [PMID 30619736]; ARF4 (BioGRID) [PMID 30619736]; ARIH2 (BioGRID) [PMID 30619736]; ARL1 (BioGRID) [PMID 30619736]; ARRDC3 (IntAct/BioGRID) [PMID 28514442, 32296183, 33961781]; ASNS (BioGRID) [PMID 30619736]; ATAD3A (BioGRID) [PMID 24550385, 30619736]; ATF1 (BioGRID) [PMID 24550385]; ATG9A (BioGRID) [PMID 34369648]; ATM (BioGRID) [PMID 25331887, 26675548]; ATN1 (IntAct/BioGRID) [PMID 24550385, 32814053]; ATOSB (IntAct/BioGRID) [PMID 32296183]; ATP1A1 (BioGRID) [PMID 30619736]; ATP2A1 (BioGRID) [PMID 24550385, 30619736].
WWOX interacts with ATP2A2 (BioGRID) [PMID 30619736]; ATP5F1C (BioGRID) [PMID 30619736]; ATP5PB (IntAct/BioGRID) [PMID 24981860]; ATRX (BioGRID) [PMID 31180492]; ATXN10 (BioGRID) [PMID 30619736]; ATXN2 (BioGRID) [PMID 24550385]; AXL (BioGRID) [PMID 35022314]; B3GAT1 (BioGRID) [PMID 34079125]; BAG2 (BioGRID) [PMID 30619736]; BAIAP2 (BioGRID) [PMID 24550385]; BCAP31 (BioGRID) [PMID 34079125]; BCKDHA (BioGRID) [PMID 30619736]; BCL9 (BioGRID) [PMID 24550385]; BCL9L (IntAct) [PMID 25678599]; BDH2 (BioGRID) [PMID 33961781]; BRCA1 (BioGRID) [PMID 27869163]; BSG (BioGRID) [PMID 30619736]; BTRC (BioGRID) [PMID 25900982]; C10orf55 (IntAct/BioGRID) [PMID 32296183]; C11orf87 (IntAct/BioGRID) [PMID 32296183]; CACYBP (BioGRID) [PMID 30619736]; CAD (BioGRID) [PMID 24550385]; CAMK2D (BioGRID) [PMID 30619736]; CAND1 (BioGRID) [PMID 30619736]; CANX (IntAct/BioGRID) [PMID 24550385, 29568061, 35271311].
WWOX interacts with CAPZA1 (BioGRID) [PMID 24550385]; CATSPERE (BioGRID) [PMID 30619736]; CAV1 (BioGRID) [PMID 34079125]; CCDC24 (IntAct/BioGRID) [PMID 32296183]; CCT2 (BioGRID) [PMID 24550385]; CCT6A (BioGRID) [PMID 24550385]; CCT7 (BioGRID) [PMID 24550385]; CDC5L (BioGRID) [PMID 24550385]; CDH1 (BioGRID) [PMID 25468996]; CDIPT (BioGRID) [PMID 30619736]; CDK1 (BioGRID) [PMID 30619736]; CDK7 (BioGRID) [PMID 36042349]; CEACAM6 (IntAct/BioGRID) [PMID 32296183]; CEP164 (HPRD) [PMID 16055720]; CFTR (IntAct) [PMID 36012204]; CKAP4 (BioGRID) [PMID 30619736]; CLNK (IntAct/BioGRID) [PMID 25814554]; CNNM3 (IntAct/BioGRID) [PMID 32296183]; CNP (BioGRID) [PMID 30619736]; COIL (BioGRID) [PMID 24550385]; COMT (BioGRID) [PMID 30619736]; COPB1 (BioGRID) [PMID 30619736]; COPB2 (BioGRID) [PMID 30619736]; CPSF1 (IntAct/BioGRID) [PMID 16055720, 24550385]; CPSF2 (IntAct/BioGRID) [PMID 16055720, 24550385].
WWOX interacts with CPSF3 (IntAct/BioGRID) [PMID 16055720, 24550385]; CPSF6 (BIND/IntAct/BioGRID/HPRD) [PMID 16055720, 24550385, 32296183]; CPSF7 (IntAct/BioGRID) [PMID 16055720, 24550385]; CPVL (BioGRID) [PMID 30619736]; CREB5 (IntAct/BioGRID) [PMID 32296183]; CRNN (BioGRID) [PMID 24550385]; CRYAA (IntAct) [PMID 32814053]; CSDE1 (BioGRID) [PMID 24550385]; CSNK2A1 (BioGRID) [PMID 24550385]; CSNK2A2 (BioGRID) [PMID 24550385]; CSNK2B (IntAct/BioGRID) [PMID 32296183]; CSTF2 (BioGRID) [PMID 24550385]; CSTF3 (BioGRID) [PMID 24550385]; CTAG1A (IntAct/BioGRID) [PMID 32296183]; CTAG1B (IntAct/BioGRID) [PMID 32296183]; CTDSP1 (IntAct/BioGRID) [PMID 32296183]; CTPS1 (BioGRID) [PMID 30619736]; CYFIP1 (BioGRID) [PMID 24550385, 30619736]; CYFIP2 (BioGRID) [PMID 24550385]; CYP2C9 (BioGRID) [PMID 34079125]; CYYR1 (BioGRID) [PMID 33961781]; DAZAP1 (BioGRID) [PMID 24550385, 30619736]; DAZAP2 (IntAct/BioGRID) [PMID 32296183]; DCAF7 (BioGRID) [PMID 24550385]; DCD (IntAct/BioGRID) [PMID 24981860].
WWOX interacts with DCTPP1 (BioGRID) [PMID 24550385]; DDOST (BioGRID) [PMID 30619736]; DDR1 (BioGRID) [PMID 33961781]; DDX1 (BioGRID) [PMID 24550385]; DDX17 (BioGRID) [PMID 24550385]; DDX21 (BioGRID) [PMID 24550385]; DDX39B (BioGRID) [PMID 24550385]; DDX3Y (BioGRID) [PMID 24550385]; DDX6 (BioGRID) [PMID 24550385]; DGCR2 (BioGRID) [PMID 33961781]; DHFR2 (BioGRID) [PMID 34079125]; DHRS13 (BioGRID) [PMID 30619736]; DHX15 (BioGRID) [PMID 24550385]; DHX30 (BioGRID) [PMID 24550385]; DHX36 (BioGRID) [PMID 24550385]; DHX9 (BioGRID) [PMID 24550385]; DIAPH1 (BioGRID) [PMID 24550385]; DIAPH3 (BioGRID) [PMID 24550385]; DIDO1 (BioGRID) [PMID 24550385]; DIS3 (BioGRID) [PMID 30619736]; DKC1 (BioGRID) [PMID 24550385]; DLAT (BioGRID) [PMID 30619736]; DLD (BioGRID) [PMID 30619736]; DMRT3 (IntAct/BioGRID) [PMID 32296183]; DMWD (IntAct) [PMID 32814053].
WWOX interacts with DNAJA2 (BioGRID) [PMID 30619736]; DNAJA3 (BioGRID) [PMID 30619736]; DNAJC7 (BioGRID) [PMID 30619736]; DNM1L (BioGRID) [PMID 30619736]; DOCK7 (BioGRID) [PMID 24550385]; DPM1 (BioGRID) [PMID 30619736]; DRG1 (BioGRID) [PMID 24550385]; DROSHA (BioGRID) [PMID 24550385]; DSG3 (BioGRID) [PMID 24550385]; DSP (BioGRID) [PMID 24550385]; DVL1 (BioGRID) [PMID 24550385, 30619736]; DVL2 (IntAct/BioGRID) [PMID 24550385, 25678599, 28514442, 30619736, 33961781]; DVL3 (BioGRID) [PMID 24550385]; DYRK2 (IntAct) [PMID 32707033]; EDC4 (BioGRID) [PMID 24550385]; EIF3A (BioGRID) [PMID 24550385]; EIF4A3 (BioGRID) [PMID 24550385]; ELAVL1 (BioGRID) [PMID 24550385]; ELOVL5 (BioGRID) [PMID 34079125]; EMD (BioGRID) [PMID 30619736]; ENAH (BioGRID) [PMID 24550385]; ENKD1 (IntAct/BioGRID) [PMID 32296183]; ENO1 (BioGRID) [PMID 24550385]; ENTREP1 (IntAct/BioGRID) [PMID 26186194, 28514442, 33961781]; ENTREP3 (IntAct/BioGRID) [PMID 15064722, 26186194, 28514442, 33961781].
WWOX interacts with ERBB4 (IntAct/BioGRID) [PMID 16061658, 19047365, 20943952, 22584572, 24550385]; ERGIC1 (BioGRID) [PMID 34079125]; ERGIC2 (BioGRID) [PMID 34079125]; ERLIN1 (BioGRID) [PMID 30619736]; ERLIN2 (BioGRID) [PMID 30619736]; ESS2 (BioGRID) [PMID 24550385]; ESYT1 (BioGRID) [PMID 30619736]; ESYT2 (BioGRID) [PMID 30619736]; EZR (HPRD) [PMID 16438931]; F13A1 (IntAct) [PMID 32814053]; FAF2 (BioGRID) [PMID 30619736]; FAM222B (IntAct/BioGRID) [PMID 32296183]; FARSA (BioGRID) [PMID 24550385, 30619736]; FARSB (BioGRID) [PMID 30619736]; FBRS (BioGRID) [PMID 24550385]; FDFT1 (BioGRID) [PMID 30619736]; FEM1A (IntAct/BioGRID) [PMID 32296183]; FIP1L1 (IntAct/BioGRID) [PMID 16055720, 24550385]; FKBP15 (IntAct/BioGRID) [PMID 28514442, 33961781]; FKBP8 (BioGRID) [PMID 30619736]; FOXD4L1 (IntAct/BioGRID) [PMID 32296183]; FOXI1 (IntAct/BioGRID) [PMID 32296183]; FRS3 (IntAct/BioGRID) [PMID 32296183]; FUS (BioGRID) [PMID 24550385]; GABARAPL2 (BioGRID) [PMID 24550385].
WWOX interacts with GALK1 (BioGRID) [PMID 30619736]; GANAB (BioGRID) [PMID 30619736]; GARS1 (BioGRID) [PMID 30619736]; GART (BioGRID) [PMID 30619736]; GAS7 (HPRD) [PMID 16055720]; GCM2 (IntAct/BioGRID) [PMID 32296183]; GCN1 (BioGRID) [PMID 30619736]; GEM (IntAct/BioGRID) [PMID 32296183]; GEMIN4 (BioGRID) [PMID 30619736]; GEMIN5 (BioGRID) [PMID 24550385]; GFAP (IntAct) [PMID 32814053]; GFPT1 (BioGRID) [PMID 30619736]; GGCX (BioGRID) [PMID 30619736]; GJA1 (BioGRID) [PMID 34079125]; GJD3 (BioGRID) [PMID 34079125]; GLIS2 (IntAct/BioGRID) [PMID 32296183]; GNE (IntAct/BioGRID) [PMID 32296183]; GNPAT (BioGRID) [PMID 30619736]; GOLGA2 (IntAct/BioGRID) [PMID 29568061, 34079125]; GORASP1 (IntAct/BioGRID) [PMID 28514442, 33961781]; GRN (IntAct) [PMID 32814053]; H2AC18 (BioGRID) [PMID 24550385]; H2AC19 (BioGRID) [PMID 24550385]; H2AZ1 (BioGRID) [PMID 24550385]; HACD3 (BioGRID) [PMID 30619736].
WWOX interacts with HADHA (BioGRID) [PMID 24550385, 30619736]; HADHB (BioGRID) [PMID 30619736]; HAT1 (BioGRID) [PMID 30619736]; HDAC1 (IntAct/BioGRID) [PMID 25678599, 34709266]; HDAC3 (IntAct) [PMID 25678599]; HDLBP (BioGRID) [PMID 24550385]; HIF1A (BioGRID) [PMID 25447306]; HIRIP3 (BioGRID) [PMID 30619736]; HK2 (BioGRID) [PMID 30619736]; HNRNPA3 (BioGRID) [PMID 24550385]; HNRNPCL1 (BioGRID) [PMID 24550385]; HNRNPF (BioGRID) [PMID 24550385]; HNRNPH1 (BioGRID) [PMID 26760575]; HNRNPH3 (BioGRID) [PMID 24550385]; HNRNPK (BioGRID) [PMID 16055720]; HNRNPL (BioGRID) [PMID 28611215]; HNRNPR (BioGRID) [PMID 24550385]; HNRNPU (BioGRID) [PMID 24550385]; HNRNPUL1 (BioGRID) [PMID 24550385, 30619736]; HOXA1 (IntAct/BioGRID) [PMID 32296183]; HOXC8 (IntAct/BioGRID) [PMID 32296183]; HPF1 (BioGRID) [PMID 30619736]; HPRT1 (BioGRID) [PMID 30619736]; HSD17B10 (BioGRID) [PMID 24550385, 30619736]; HSD17B11 (BioGRID) [PMID 34079125].
WWOX interacts with HSD17B12 (BioGRID) [PMID 30619736]; HSD3B7 (BioGRID) [PMID 34079125]; HSDL1 (BioGRID) [PMID 30619736]; HSP90AA5P (BioGRID) [PMID 30619736]; HSP90AB2P (BioGRID) [PMID 30619736]; HSP90AB3P (BioGRID) [PMID 30619736]; HSPA1A (BioGRID) [PMID 24550385, 32687490]; HSPA1B (BioGRID) [PMID 24550385, 32687490]; HSPA4 (BioGRID) [PMID 24550385]; HSPA7 (BioGRID) [PMID 24550385, 32687490]; HSPA8 (BioGRID) [PMID 24550385, 32687490]; HSPB1 (IntAct/BioGRID) [PMID 24550385, 32814053]; HSPB2 (IntAct/BioGRID) [PMID 32296183]; HSPB2-C11orf52 (BioGRID) [PMID 32296183]; HSPH1 (BioGRID) [PMID 30619736]; HUWE1 (BioGRID) [PMID 25147182]; HYAL2 (BioGRID) [PMID 27845895]; IARS1 (BioGRID) [PMID 30619736]; IFIT2 (BioGRID) [PMID 32296183]; IGF2BP1 (BioGRID) [PMID 24550385]; IGF2BP2 (BioGRID) [PMID 24550385]; IGF2BP3 (BioGRID) [PMID 24550385]; IGLC1 (IntAct/BioGRID) [PMID 24981860]; IK (BioGRID) [PMID 24550385]; IMMT (BioGRID) [PMID 30619736].
WWOX interacts with IMPDH2 (BioGRID) [PMID 30619736]; INCA1 (IntAct/BioGRID) [PMID 32296183]; INPPL1 (BioGRID) [PMID 24550385]; INS (BioGRID) [PMID 32457219]; IPO5 (BioGRID) [PMID 30619736]; IPO7 (BioGRID) [PMID 30619736]; IQGAP2 (BioGRID) [PMID 30619736]; IQSEC1 (BioGRID) [PMID 24550385]; IRAK1 (BioGRID) [PMID 30619736]; ITCH (BioGRID/HPRD) [PMID 16055720, 24550385, 25331887]; IVL (BioGRID) [PMID 24550385]; JPH3 (IntAct) [PMID 32814053]; JPT2 (BioGRID) [PMID 24550385]; JUP (BioGRID) [PMID 24550385]; KAT5 (IntAct) [PMID 32814053]; KCNK3 (IntAct) [PMID 36012204]; KDM1A (BioGRID) [PMID 34709266]; KDM3B (BioGRID) [PMID 24550385]; KHSRP (BioGRID) [PMID 24550385]; KIF1B (IntAct) [PMID 32814053]; KIF2A (BioGRID) [PMID 24550385]; KLHDC7B (IntAct/BioGRID) [PMID 32296183]; KLHL38 (IntAct/BioGRID) [PMID 32296183]; KLK6 (IntAct) [PMID 32814053]; KRT3 (IntAct/BioGRID) [PMID 32296183].
WWOX interacts with KRT34 (IntAct/BioGRID) [PMID 32296183]; KRT4 (BioGRID) [PMID 24550385]; KRT75 (IntAct/BioGRID) [PMID 24550385, 32296183]; KRTAP11-1 (IntAct/BioGRID) [PMID 32296183]; LACRT (BioGRID) [PMID 24550385]; LAMP1 (BioGRID) [PMID 34079125]; LAMP2 (BioGRID) [PMID 34079125]; LAMP3 (BioGRID) [PMID 34079125]; LAMTOR1 (BioGRID) [PMID 30619736, 34079125]; LASP1 (IntAct/BioGRID) [PMID 32296183]; LATS1 (BioGRID) [PMID 24107629]; LBR (BioGRID) [PMID 30619736]; LCN1 (BioGRID) [PMID 24550385]; LDLRAD1 (BioGRID) [PMID 33961781]; LDLRAD4 (BioGRID) [PMID 26186194, 33961781]; LENG8 (BioGRID) [PMID 30619736]; LITAF (IntAct/BioGRID) [PMID 15064722, 32296183]; LMAN1 (BioGRID) [PMID 34079125]; LMNA (BioGRID) [PMID 22412018, 24927568]; LMO3 (IntAct/BioGRID) [PMID 32296183, 32814053]; LONP2 (BioGRID) [PMID 24550385]; LRP3 (BioGRID) [PMID 33961781]; LRRC10 (BioGRID) [PMID 33961781]; LRRCC1 (BioGRID) [PMID 30619736]; LSM4 (BioGRID) [PMID 24550385].
WWOX interacts with LUC7L3 (BioGRID) [PMID 24550385]; LYZ (IntAct/BioGRID) [PMID 28514442]; LZTS2 (BioGRID) [PMID 24550385]; LZTS3 (BioGRID) [PMID 24550385]; MAGED1 (BioGRID) [PMID 30619736]; MAPK1 (BioGRID) [PMID 27845895]; MAPK8 (BioGRID/HPRD) [PMID 12514174, 15580310, 18371080]; MAPK9 (BioGRID) [PMID 18371080]; MARCHF5 (BioGRID) [PMID 32877691]; MARS1 (BioGRID) [PMID 30619736]; MATR3 (BioGRID) [PMID 24550385]; MCCC2 (BioGRID) [PMID 30619736]; MDM2 (BioGRID) [PMID 16219768, 25447306]; MED25 (IntAct/BioGRID) [PMID 32296183]; MIA3 (BioGRID) [PMID 24550385]; MKRN3 (IntAct/BioGRID) [PMID 32296183]; MLEC (BioGRID) [PMID 30619736]; MMS19 (BioGRID) [PMID 30619736]; MPDZ (BioGRID) [PMID 24550385]; MSH2 (BioGRID) [PMID 30619736]; MSH6 (BioGRID) [PMID 30619736]; MT-CO2 (BioGRID) [PMID 30619736]; MTCH2 (BioGRID) [PMID 30619736]; MTHFD1L (BioGRID) [PMID 30619736]; MTNAP1 (BioGRID) [PMID 32877691].
WWOX interacts with MTOR (BioGRID) [PMID 24008736]; MYG1 (IntAct/BioGRID) [PMID 32296183]; MYH1 (BioGRID) [PMID 24550385]; MYH16 (BioGRID) [PMID 24550385]; MYH4 (BioGRID) [PMID 24550385]; MYH7 (BioGRID) [PMID 24550385]; MYO18A (BioGRID) [PMID 31315632]; MYOZ1 (IntAct/BioGRID) [PMID 32296183]; MYOZ2 (IntAct/BioGRID) [PMID 32296183]; NAA40 (BioGRID) [PMID 33916271]; NCLN (BioGRID) [PMID 30619736]; NDN (IntAct/BioGRID) [PMID 32529326]; NDUFS3 (BioGRID) [PMID 30619736]; NDUFV2 (IntAct) [PMID 32814053]; NEDD4 (HPRD) [PMID 16055720]; NEDD9 (IntAct/BioGRID) [PMID 32296183]; NHSL3 (BioGRID) [PMID 24550385]; NKD2 (IntAct) [PMID 25678599]; NME2 (IntAct/BioGRID) [PMID 28514442, 33961781]; NOLC1 (BioGRID) [PMID 24550385]; NONO (BioGRID) [PMID 24550385]; NOP56 (BioGRID) [PMID 24550385]; NOS3 (IntAct) [PMID 32814053]; NOSIP (BioGRID) [PMID 24550385]; NPEPPS (BioGRID) [PMID 30619736].
WWOX interacts with NPM1 (BioGRID) [PMID 24550385]; NSF (BioGRID) [PMID 30619736]; NSUN2 (BioGRID) [PMID 30619736]; NTPCR (BioGRID) [PMID 30619736]; NUDT21 (IntAct/BioGRID) [PMID 16055720]; NUP133 (BioGRID) [PMID 24927568]; NUP155 (BioGRID) [PMID 34079125]; OCIAD1 (BioGRID) [PMID 32877691]; OGT (BioGRID) [PMID 24550385]; OLIG3 (IntAct/BioGRID) [PMID 32296183]; OTUD7B (BioGRID) [PMID 24550385]; OTX1 (IntAct/BioGRID) [PMID 32296183]; P3H1 (BioGRID) [PMID 24550385]; P4HA1 (BioGRID) [PMID 24550385]; PABPC1 (IntAct/BioGRID) [PMID 16055720, 24550385]; PABPC3 (BioGRID) [PMID 24550385]; PABPC4 (BioGRID) [PMID 24550385]; PAICS (BioGRID) [PMID 24550385]; PALS1 (BioGRID) [PMID 24550385]; PATL1 (IntAct/BioGRID) [PMID 24550385, 32296183]; PATZ1 (IntAct/BioGRID) [PMID 32296183]; PAX9 (IntAct/BioGRID) [PMID 32296183]; PBX4 (IntAct/BioGRID) [PMID 32296183]; PCNA (BioGRID) [PMID 30619736]; PDCD6IP (BioGRID) [PMID 30619736].
WWOX interacts with PDCD7 (BioGRID) [PMID 24550385]; PDGFRA (IntAct/BioGRID) [PMID 35384245]; PDHA1 (BioGRID) [PMID 30619736]; PDHB (BioGRID) [PMID 30619736]; PDIA3 (BioGRID) [PMID 30619736]; PDK3 (BioGRID) [PMID 30619736]; PEF1 (IntAct/BioGRID) [PMID 30619736, 32296183]; PFKL (BioGRID) [PMID 30619736]; PGD (BioGRID) [PMID 24550385]; PGRMC1 (BioGRID) [PMID 30619736]; PHF21A (BioGRID) [PMID 34709266]; PIN1 (HPRD) [PMID 16055720]; PITX2 (IntAct/BioGRID) [PMID 32296183]; PKLR (BioGRID) [PMID 24550385]; PKM (BioGRID) [PMID 30619736]; PLAAT4 (BioGRID) [PMID 33961781]; PLAC8 (BioGRID) [PMID 32296183]; PLEKHA5 (HPRD) [PMID 16055720]; PLEKHN1 (IntAct/BioGRID) [PMID 32296183]; PLSCR3 (IntAct/BioGRID) [PMID 32296183]; PML (BioGRID) [PMID 24550385]; POLR2A (IntAct/BioGRID) [PMID 16055720, 24550385]; POLR2B (IntAct/BioGRID) [PMID 16055720, 24550385]; POLR2C (BioGRID) [PMID 24550385]; POLR2E (BioGRID) [PMID 24550385].
WWOX interacts with POLR2G (BioGRID) [PMID 24550385]; POTEKP (BioGRID) [PMID 30619736]; PPIA (IntAct) [PMID 32814053]; PPIB (IntAct/BioGRID) [PMID 24550385, 32814053]; PPM1F (BioGRID) [PMID 30619736]; PPP1CA (BioGRID) [PMID 24550385]; PPP5C (BioGRID) [PMID 30619736]; PQBP1 (HPRD) [PMID 16055720]; PRDX5 (BioGRID) [PMID 24550385]; PREB (BioGRID) [PMID 24550385]; PRKCA (IntAct) [PMID 32814053]; PRKN (BioGRID) [PMID 35256949]; PRMT5 (BioGRID) [PMID 24550385]; PRPF3 (BioGRID) [PMID 24550385]; PRPF31 (BioGRID) [PMID 24550385]; PRPF40A (BioGRID/HPRD) [PMID 16055720, 24550385]; PRPF8 (BioGRID) [PMID 24550385]; PRPS1 (IntAct) [PMID 32814053]; PRRC2A (BioGRID) [PMID 24550385]; PSMB8 (IntAct/BioGRID) [PMID 32296183]; PSMC1 (BioGRID) [PMID 30619736]; PSMC2 (BioGRID) [PMID 30619736]; PSMC3 (BioGRID) [PMID 30619736]; PSMC5 (BioGRID) [PMID 30619736]; PSMC6 (BioGRID) [PMID 30619736].
WWOX interacts with PSMD1 (BioGRID) [PMID 30619736]; PSMD9 (BioGRID) [PMID 30619736]; PTPN1 (BioGRID) [PMID 30619736]; PTPN14 (BioGRID) [PMID 24550385]; PXMP2 (BioGRID) [PMID 34079125]; RAB13 (BioGRID) [PMID 30619736]; RAB33B (BioGRID) [PMID 30619736]; RAB4A (BioGRID) [PMID 37232246]; RAB5C (BioGRID) [PMID 34079125]; RAB7A (BioGRID) [PMID 34432599]; RAB9A (IntAct/BioGRID) [PMID 29568061]; RADX (BioGRID) [PMID 24550385]; RAMAC (IntAct/BioGRID) [PMID 32296183]; RAPGEF2 (BioGRID) [PMID 24550385, 30619736]; RARA (BioGRID) [PMID 24550385]; RARS1 (BioGRID) [PMID 30619736]; RBM22 (BioGRID) [PMID 30619736]; RBM39 (BioGRID) [PMID 24550385]; RBMX (BioGRID) [PMID 24550385]; RC3H1 (BioGRID) [PMID 24550385]; RCOR1 (BioGRID) [PMID 34709266]; RFC2 (BioGRID) [PMID 30619736]; RFC4 (BioGRID) [PMID 30619736]; RHBDD1 (BioGRID) [PMID 31177093]; RHBDD2 (BioGRID) [PMID 30619736].
WWOX interacts with RHBDF2 (BioGRID) [PMID 31177093]; RHOT2 (BioGRID) [PMID 30619736]; RND3 (BioGRID) [PMID 31871319]; RNF11 (IntAct) [PMID 32814053]; RNH1 (BioGRID) [PMID 30619736]; RO60 (BioGRID) [PMID 30619736]; RPAP3 (BioGRID) [PMID 24550385]; RPL30 (BioGRID) [PMID 24550385]; RPL6 (BioGRID) [PMID 24550385]; RPLP0P6 (BioGRID) [PMID 30619736]; RPN1 (BioGRID) [PMID 30619736, 34079125]; RPN2 (BioGRID) [PMID 30619736, 34079125]; RPRD1A (BioGRID) [PMID 24550385]; RPRD1B (BioGRID) [PMID 24550385]; RPRD2 (IntAct/BioGRID) [PMID 16055720, 24550385]; RPS15AP21 (BioGRID) [PMID 24550385]; RPS27A (HPRD) [PMID 16288044]; RUSC1 (IntAct/BioGRID) [PMID 32296183]; SAMHD1 (BioGRID) [PMID 30619736]; SAXO1 (IntAct/BioGRID) [PMID 32296183]; SAXO4 (IntAct/BioGRID) [PMID 32296183]; SCAF4 (BioGRID) [PMID 24550385]; SCAF8 (BioGRID) [PMID 24550385]; SCAMP3 (BioGRID) [PMID 30619736]; SCGB2A1 (BioGRID) [PMID 24550385].
WWOX interacts with SDHB (BioGRID) [PMID 30619736]; SEC22B (BioGRID) [PMID 30619736]; SEC23A (BioGRID) [PMID 24550385]; SEC23IP (BioGRID) [PMID 24550385, 30619736]; SEC24C (BioGRID) [PMID 24550385]; SEC61A1 (BioGRID) [PMID 30619736]; SEC62 (BioGRID) [PMID 32788342, 34079125]; SERPINA5 (IntAct/BioGRID) [PMID 28514442, 33961781]; SERPINB3 (BioGRID) [PMID 24550385]; SERPINB5 (BioGRID) [PMID 24550385]; SETDB1 (IntAct) [PMID 32814053]; SF3A1 (IntAct/BioGRID) [PMID 16055720, 24550385]; SF3A2 (BioGRID) [PMID 24550385]; SF3A3 (BioGRID) [PMID 24550385]; SF3B1 (IntAct/BioGRID) [PMID 16055720, 24550385]; SF3B2 (BioGRID) [PMID 24550385]; SF3B3 (IntAct/BioGRID) [PMID 16055720]; SF3B6 (BioGRID) [PMID 24550385]; SFPQ (IntAct/BioGRID) [PMID 16055720, 24550385]; SFXN1 (BioGRID) [PMID 30619736]; SFXN4 (BioGRID) [PMID 30619736]; SH2D4A (IntAct/BioGRID) [PMID 32296183]; SHC3 (IntAct/BioGRID) [PMID 32296183]; SHISA5 (IntAct) [PMID 15064722]; SLC15A2 (IntAct/BioGRID) [PMID 32296183].
WWOX interacts with SLC16A1 (BioGRID) [PMID 30619736]; SLC1A5 (BioGRID) [PMID 30619736]; SLC25A1 (BioGRID) [PMID 30619736]; SLC25A11 (BioGRID) [PMID 30619736]; SLC25A12 (BioGRID) [PMID 30619736]; SLC25A13 (BioGRID) [PMID 30619736]; SLC25A46 (BioGRID) [PMID 32877691]; SLC27A4 (BioGRID) [PMID 30619736]; SLC3A2 (BioGRID) [PMID 30619736]; SLC4A1AP (BioGRID) [PMID 24550385]; SMAD1 (BIND) [PMID 15761153]; SMAD3 (BioGRID) [PMID 24330518, 27845895]; SMAD4 (BioGRID) [PMID 27845895]; SMARCA4 (BioGRID) [PMID 24550385]; SMARCC1 (IntAct/BioGRID) [PMID 16055720, 24550385]; SMARCE1 (BioGRID) [PMID 24550385]; SMN1 (BioGRID) [PMID 24550385]; SMN2 (BioGRID) [PMID 24550385]; SMR3A (IntAct/BioGRID) [PMID 32296183]; SMURF1 (HPRD) [PMID 16055720]; SMYD5 (IntAct/BioGRID) [PMID 24981860]; SNRNP200 (BioGRID) [PMID 24550385]; SNRPC (IntAct/BioGRID) [PMID 32296183]; SNRPD1 (BioGRID) [PMID 24550385]; SNRPD2 (BioGRID) [PMID 24550385].
WWOX interacts with SNRPD3 (BioGRID) [PMID 24550385]; SPART (BioGRID) [PMID 24550385, 30619736]; SPMIP9 (IntAct/BioGRID) [PMID 32296183]; SPRED1 (IntAct) [PMID 32814053]; SPTLC1 (BioGRID) [PMID 30619736]; SPTLC2 (BioGRID) [PMID 30619736]; SRC (HPRD) [PMID 15070730]; SRPK1 (BioGRID) [PMID 24550385]; SRPRA (BioGRID) [PMID 30619736]; SRPRB (BioGRID) [PMID 30619736]; SRSF10 (BioGRID) [PMID 24550385]; SRSF3 (BioGRID) [PMID 24550385]; SSR1 (BioGRID) [PMID 30619736, 34079125]; SSR3 (BioGRID) [PMID 30619736]; SSR4 (BioGRID) [PMID 30619736]; STIL (BioGRID) [PMID 30619736]; STIP1 (BioGRID) [PMID 30619736]; STOML2 (BioGRID) [PMID 30619736]; STT3A (BioGRID) [PMID 30619736]; STUB1 (BioGRID) [PMID 30619736]; STYK1 (IntAct/BioGRID) [PMID 35384245]; SURF4 (BioGRID) [PMID 30619736]; SYMPK (IntAct/BioGRID) [PMID 16055720, 24550385]; TARDBP (BioGRID) [PMID 24550385, 30619736]; TARS1 (BioGRID) [PMID 30619736].
WWOX interacts with TBC1D15 (BioGRID) [PMID 30619736]; TCERG1 (IntAct/BioGRID) [PMID 16055720]; TCHP (IntAct/BioGRID) [PMID 32296183]; TDRD3 (BioGRID) [PMID 24550385]; TECR (BioGRID) [PMID 30619736]; TEKT3 (IntAct/BioGRID) [PMID 32296183]; TFAP2C (BioGRID) [PMID 15548692]; TFG (IntAct/BioGRID) [PMID 32296183]; TFRC (BioGRID) [PMID 30619736]; TGFBR1 (BIND) [PMID 15761153]; TGM3 (BioGRID) [PMID 24550385]; TGOLN2 (IntAct/BioGRID) [PMID 29568061]; THEM6 (BioGRID) [PMID 30619736]; THOC6 (BioGRID) [PMID 24550385]; THRAP3 (BioGRID) [PMID 24550385]; TIMM13 (BioGRID) [PMID 30619736]; TIMM23B (BioGRID) [PMID 30619736]; TMEM171 (IntAct/BioGRID) [PMID 26186194, 28514442, 33961781]; TMEM33 (BioGRID) [PMID 30619736]; TMEM92 (IntAct/BioGRID) [PMID 26186194, 28514442, 33961781]; TMF1 (BioGRID) [PMID 30619736]; TMT1A (BioGRID) [PMID 34079125]; TNK2 (BioGRID/HPRD) [PMID 16288044, 19144635]; TNPO1 (BioGRID) [PMID 30619736]; TOE1 (BioGRID) [PMID 24550385].
WWOX interacts with TP53 (IntAct/BioGRID/HPRD) [PMID 11058590, 15580310, 16219768, 31315632]; TP63 (BioGRID) [PMID 23370280]; TP73 (IntAct/BioGRID/HPRD) [PMID 15070730, 24550385, 30285739]; TRAP1 (BioGRID) [PMID 30619736]; TRIM25 (BioGRID) [PMID 29117863]; TRIM28 (BioGRID) [PMID 25331887]; TRIM69 (IntAct/BioGRID) [PMID 32296183]; TRIP13 (BioGRID) [PMID 30619736]; TRIP6 (BioGRID) [PMID 30619736]; TSG101 (BioGRID) [PMID 30619736]; TSGA10IP (IntAct/BioGRID) [PMID 32296183]; TTC4 (BioGRID) [PMID 30619736]; TTYH1 (BioGRID) [PMID 33961781]; TUBA4B (BioGRID) [PMID 30619736]; TUBB4A (BioGRID) [PMID 30619736]; TUBB4B (BioGRID) [PMID 30619736]; TXNDC11 (BioGRID) [PMID 30619736]; U2SURP (BioGRID) [PMID 24550385]; UBA52 (HPRD) [PMID 16288044]; UBAP2 (BioGRID) [PMID 24550385]; UBB (HPRD) [PMID 16288044]; UBC (HPRD) [PMID 16288044]; UFSP1 (IntAct/BioGRID) [PMID 32296183]; UMPS (BioGRID) [PMID 30619736]; UPF1 (BioGRID) [PMID 30619736].
WWOX interacts with USP24 (BioGRID) [PMID 30619736]; USP39 (BioGRID) [PMID 24550385]; USP6NL (BioGRID) [PMID 24550385]; USP9X (BioGRID) [PMID 30619736]; VARS2 (BioGRID) [PMID 30619736]; VDAC2 (BioGRID) [PMID 30619736]; VENTX (IntAct/BioGRID) [PMID 32296183]; VEZF1 (IntAct/BioGRID) [PMID 32296183]; VOPP1 (IntAct/BioGRID) [PMID 30285739, 30619736, 33961781]; VPS37C (IntAct/BioGRID) [PMID 32296183]; WASL (BioGRID) [PMID 24550385]; WBP1 (IntAct/BioGRID) [PMID 15064722, 26186194, 28514442, 33961781]; WBP2 (IntAct/BioGRID) [PMID 16055720, 24550385, 30619736]; WBP4 (HPRD) [PMID 16055720]; WDR33 (IntAct/BioGRID) [PMID 16055720, 24550385]; WDR77 (BioGRID) [PMID 24550385]; WDR91 (BioGRID) [PMID 24550385]; WFS1 (IntAct) [PMID 32814053]; WIPF2 (IntAct/BioGRID) [PMID 16055720, 24550385]; XAB2 (BioGRID) [PMID 24550385]; XPO1 (BioGRID) [PMID 30619736]; XPOT (BioGRID) [PMID 30619736]; XRN2 (BioGRID) [PMID 24550385]; YLPM1 (BioGRID) [PMID 24550385]; YPEL3 (BioGRID) [PMID 32296183].
WWOX interacts with YTHDF2 (BioGRID) [PMID 30619736]; YWHAG (IntAct) [PMID 32814053]; YWHAZ (BioGRID) [PMID 24550385]; ZBTB32 (IntAct/BioGRID) [PMID 32296183]; ZBTB33 (IntAct/BioGRID) [PMID 28514442, 33961781]; ZC3HAV1 (BioGRID) [PMID 30619736]; ZG16B (BioGRID) [PMID 24550385]; ZIC1 (IntAct/BioGRID) [PMID 32296183]; ZMAT5 (BioGRID) [PMID 24550385]; ZNF135 (IntAct/BioGRID) [PMID 32296183]; ZNF414 (IntAct/BioGRID) [PMID 32296183]; ZNF581 (IntAct/BioGRID) [PMID 32296183]; ZNF598 (BioGRID) [PMID 24550385]; ZNG1A (BioGRID) [PMID 30619736].